Organism: Homo sapiens
Source: Human Phenotype Ontology gene annotations

Genes with this phenotype in their diseases (3):
- PSMB8 (proteasome 20S subunit beta 8): proteasome-associated autoinflammatory syndrome 1 (OMIM:256040, 2/2)
- POLA1 (DNA polymerase alpha 1, catalytic subunit): X-linked reticulate pigmentary disorder (OMIM:301220)
- PLCG1 (phospholipase C gamma 1): immune dysregulation, autoimmunity, and autoinflammation (OMIM:620514, 1/1)

Phenotype: Increased circulating interleukin 8 concentration
An increased concentration of interleukin-8 in the circulation.
Identifier: HP:0033178
Synonyms: Increased serum IL-8; Increased serum interleukin 8; Increased serum interleukin-8
Parent terms: is a Abnormal circulating interleukin concentration
